Organism: Candida albicans SC5314
Source: Gene Ontology annotations
Aspect: molecular function
Evidence codes: IBA biological aspect of ancestor; IEA electronic annotation

Genes annotated directly (4):
- CAALFM_C500810CA (uncharacterized protein): enables, IEA; IBA
- CCP1: enables, IEA; IBA
- TSA1: enables, IEA
- TSA1B (Tsa1bp): enables, IEA

Further genes annotated to more specific terms (12):
CAALFM_C111890WA, TRP99, GPX31, AHP1, AHP2, DOT5, GPX3, GTT13, CAT1, GPX1, GPX2, PRX1

GO term: peroxidase activity
Catalysis of the reaction: a reduced substrate + ROOH = an oxidized substrate + ROH + H2O.
Identifier: GO:0004601
Synonyms: peroxidase reaction
Parent terms: is a antioxidant activity; is a oxidoreductase activity, acting on peroxide as acceptor
Child terms with annotated genes: catalase activity (1); glutathione peroxidase activity (5); peroxiredoxin activity (9)
